Organism: Homo sapiens
Source: Harmonizome dataset NURSA Protein Complexes
Set type: protein complex
Association: protein-protein complex associations by identification of protein in complex recovered using IP-MS
Measurement: protein complex by immuno-precipitation followed by mass spectrometry

Genes (25):
RPS3 RPL11 RFC4 HMBOX1 FHL3 RPL3 POLDIP3 RFC5 PCBP1 BRCC3 WDHD1 BABAM1 GALNT10 HSPB1 RPL7 RBMX NHSL1-AS1 FAM124A RFC3 ACTG1 BABAM2 RPS8 RPL13 UBQLN1 ABRAXAS1

Gene set: BL8783 (FLCN)
